Organism: Homo sapiens
Source: miEAA, miRTarBase mature

microRNAs (21):
- hsa-miR-181b-5p
- hsa-miR-181d-5p
- hsa-miR-30d-5p
- hsa-miR-93-5p
- hsa-miR-181c-5p
- hsa-miR-30c-5p
- hsa-miR-30a-5p
- hsa-miR-21-5p
- hsa-miR-1226-3p
- hsa-miR-155-5p
- hsa-miR-485-3p
- hsa-miR-877-3p
- hsa-miR-3686
- hsa-miR-3129-3p
- hsa-miR-7844-5p
- hsa-miR-181a-5p
- hsa-miR-30e-5p
- hsa-miR-5583-5p
- hsa-miR-1229-3p
- hsa-miR-4528
- hsa-miR-30b-5p

microRNA set: PBRM1
